Organism: Homo sapiens
Source: Gene Ontology annotations
Aspect: molecular function
Evidence codes: IBA biological aspect of ancestor; IEA electronic annotation; IMP mutant phenotype; ISS sequence or structural similarity

Genes annotated directly (1):
- FICD (FIC domain protein adenylyltransferase): enables, IMP PMID:36136088; ISS; IBA; IEA

GO term: protein adenylylhydrolase activity
Catalysis of the reaction: adenylyl-protein+ H2O = adenylate + protein; mediates the removal of an adenylyl (adenosine 5'-monophosphate; AMP group) from specific residues of target proteins.
Identifier: GO:0044603
Synonyms: protein deAMPylase activity; protein deAMPylation activity
Parent terms: is a phosphoric diester hydrolase activity; is a catalytic activity, acting on a protein
